Organism: Arabidopsis thaliana
Source: Gene Ontology annotations
Aspect: molecular function
Evidence codes: IBA biological aspect of ancestor; IDA direct assay; IEA electronic annotation

Genes annotated directly (1):
- AT1G50510: enables, IDA PMID:31907295; IEA; IBA

GO term: pseudouridylate synthase activity
Catalysis of the reaction: D-ribose 5-phosphate + uracil = H2O + pseudouridine 5'-phosphate.
Identifier: GO:0004730
Synonyms: pseudouridine monophosphate synthase activity; pseudouridine-5'-phosphate glycosidase activity
Parent terms: is a hydro-lyase activity
